# odontogenesis of dentin-containing tooth

Organism: Homo sapiens
Source: Gene Ontology annotations
Aspect: biological process
Evidence codes: IBA biological aspect of ancestor; IEA electronic annotation; IEP expression pattern; IMP mutant phenotype; ISS sequence or structural similarity

The process whose specific outcome is the progression of a dentin-containing tooth over time, from its formation to the mature structure. A dentin-containing tooth is a hard, bony organ borne on the jaw or other bone of a vertebrate, and is composed mainly of dentin, a dense calcified substance, covered by a layer of enamel.

Genes annotated directly (11):
- HDAC1 (histone deacetylase 1): involved in, ISS; IEA
- AMTN (amelotin): involved in, IEA; IBA; ISS PMID:16304441
- AMELX (amelogenin X-linked): involved in, IEA; ISS PMID:1734713
- ODAM (odontogenic, ameloblast associated): involved in, IEP PMID:16674676; IBA
- ROGDI (rogdi atypical leucine zipper): involved in, IMP PMID:25565929
- HDAC2 (histone deacetylase 2): involved in, ISS PMID:21093383
- FOXC1 (forkhead box C1): involved in, IMP PMID:12614756
- ANKRD11 (ankyrin repeat domain 11): acts upstream of or within, IMP PMID:21782149
- MSX1 (msh homeobox 1): involved in, IMP PMID:10742093; IMP PMID:11369996; IMP PMID:8696335; IEA
- EDA (ectodysplasin A): involved in, IMP PMID:27144394; IBA; IEA
- WNT6 (Wnt family member 6): involved in, IMP PMID:20113781

Genes annotated directly: involved in, ISS (5):
- TBX1 (T-box transcription factor 1)
- GLI2 (GLI family zinc finger 2)
- SCN5A (sodium voltage-gated channel alpha subunit 5)
- FOXI3 (forkhead box I3)
- BMP2 (bone morphogenetic protein 2)

Genes annotated directly: involved in, IEA (5):
- AMBN (ameloblastin)
- BSG (basigin (Ok blood group))
- CTNNA1 (catenin alpha 1)
- SCN10A (sodium voltage-gated channel alpha subunit 10)
- TGFB1 (transforming growth factor beta 1)

Further genes annotated to more specific terms (18):
ENAM, ITGB6, KLK4, AMELY, FAM20C, KLK5, DSPP, MMP20, SLC34A1, RELT, CAMP, CFTR, FAM20A, CSF3R, SERPINE1, SLC4A2, SLC24A4, STIM1

Identifier: GO:0042475
Synonyms: odontogenesis of dentine-containing teeth; odontogenesis of dentine-containing tooth
Parent terms: is a odontogenesis
Child terms with annotated genes: amelogenesis (16); dentinogenesis (4)
